GO term: protein binding (part 11 of 22)
Species: Mus musculus
Database: Gene Ontology annotations
Description: Binding to a protein.
Identifier: GO:0005515
Synonyms: protein amino acid binding
Parent terms: is a binding
Child terms with annotated genes: SNARE binding (113); opsonin binding (22); complement binding (26); farnesylated protein binding (1); G-protein alpha-subunit binding (43); fibronectin binding (40); p53 binding (76); opsin binding (5); dystroglycan binding (14); signaling receptor binding (1476); calmodulin binding (125); lamin binding (18); profilin binding (12); beta-catenin binding (115); cytoskeletal protein binding (1001); transcription factor binding (654); Wnt-protein binding (30); growth factor binding (144); enzyme binding (2388); protein domain specific binding (804); cytokine binding (146); clathrin binding (51); cyclin binding (35); hemoglobin binding (10); GTP-dependent protein binding (27); beta-2-microglobulin binding (26); kininogen binding (4); heat shock protein binding (155); translation initiation factor binding (38); G-protein beta-subunit binding (26); G-protein gamma-subunit binding (3); haptoglobin binding (4); ubiquitin-like protein binding (115); copper-dependent protein binding (3); GTPase activating protein binding (21); apolipoprotein binding (18); very-low-density lipoprotein particle binding (5); inhibin binding (5); nodal binding (5); co-receptor binding (12); histone binding (163); identical protein binding (2563); X11-like protein binding (1); ATP-dependent protein binding (12); laminin binding (32); proteoglycan binding (53); angiostatin binding (4); phosphatidylinositol 3-kinase binding (43); insulin binding (5); insulin receptor substrate binding (15); transmembrane transporter binding (179); S100 protein binding (14); bone sialoprotein binding (1); alpha-catenin binding (12); gamma-catenin binding (14); dynein light chain binding (12); dynein heavy chain binding (15); dynein intermediate chain binding (40); TRAIL binding (3); SMAD binding (87)
Aspect: molecular function
Further genes annotated only to more specific terms: 3836
Evidence codes: IDA direct assay; IGI genetic interaction; IMP mutant phenotype; IPI physical interaction; ISS sequence or structural similarity

Genes annotated directly, continued:
- Lat (linker for activation of T cells): enables, IPI with Grb2 PMID:21487392; IPI with Lcp2 PMID:21487392; IPI with Plcg1 PMID:21487392; IPI with Grb2 PMID:22561606; 8 more
- Lats1: enables, IPI with Wwtr1 PMID:21145499
- Lbr: enables, IPI with Clnk PMID:26009488; IPI with Ccin PMID:35793634
- Lbx1: enables, IPI with Tle1 (has input Tle1) PMID:15528197; IPI with Skor1 (has input Skor1) PMID:15528197; IPI with Skor1 PMID:15528197
- Lce1a2: enables, IPI with Krtap4-2 PMID:11591653; IPI with Krtap4-6 (has input Krtap4-6) PMID:11591653; IPI with Lce1g (has input Lce1g) PMID:11591653
- Lce1f: enables, IPI with Krtap4-6 (has input Krtap4-6) PMID:11591653
- Lce1g: enables, IPI with Krtap4-2 PMID:11591653; IPI with Lce1a2 (has input Lce1a2) PMID:11591653
- Lck: enables, IPI with Sh2d2a PMID:10553045; IPI with Hcls1 PMID:10713104; IPI with UniProtKB:O92972 PMID:14993658; IPI with UniProtKB:P27958 PMID:14993658; 18 more
- Lcn10: enables, IPI with Lrp2 (occurs in endothelial cell) PMID:37392461
- Lcn2: enables, IPI with Slc22a17 PMID:16377569
- Lcor (ligand dependent nuclear receptor corepressor): enables, IPI with Kdm1a (has input Kdm1a) PMID:17392792
- Lcp1: enables, IPI with Cnn3 (has input Cnn3) PMID:11591653; IPI with Aif1 (has input Aif1) PMID:14756805; IPI with Mapk14 PMID:15102471
- Lcp2: enables, IPI with Fyb1 PMID:15477347; IPI with Plcg1 (has input Plcg1) PMID:15599401; IPI with Lat PMID:21487392; IPI with Fyb1 PMID:24584089; 5 more
- Ldb1: enables, IPI with Lhx6 PMID:10393337; IPI with Cbfa2t3 PMID:16407974; IPI with Tal1 PMID:16407974; IPI with Tcf4 PMID:16407974; 16 more
- Ldb2 (LIM domain binding 2): enables, IPI with Rlim (has input Rlim) PMID:10431247; IPI with Rlim PMID:17848518; IPI with Slk PMID:19675209; IPI with Lmo4 (has input Lmo4) PMID:9860983; 2 more
- Ldb3: enables, IPI with Actn2 PMID:10391924; IPI with Myoz3 (has input Myoz3) PMID:11842093
- Ldha: enables, IPI with Hnrnpd PMID:12107167
- Ldhc: enables, IPI with Rabl2 (occurs in testis; has input Rabl2) PMID:23055941
- Ldhd: enables, IPI with Csrp3 PMID:12127981
- Ldlr: enables, IPI with Snx17 (has input Snx17) PMID:12169628; IPI with Ldlrap1 (has input Ldlrap1) PMID:12746448
- Ldlrad3: enables, IPI with Itch PMID:26854353
- Ldlrap1: enables, IPI with Ldlr (has input Ldlr) PMID:12746448; IPI with Aplp1 PMID:17727637; IPI with Gabarapl1 PMID:17727637; IPI with Lrp1 PMID:17727637
- Lef1: enables, IPI with Alx4 (has input Alx4) PMID:11696550; IPI with Pias4 (has input Pias4) PMID:11731474; IPI with Tle4 (has input Tle4) PMID:15729346; IPI with Ctnnb1 PMID:16293619; 8 more
- Leo1: contributes to, IPI with Phf5a PMID:27749823 | enables, IPI with Cdc73 (has input Cdc73) PMID:22252316; IPI with Paf1 (has input Paf1) PMID:22252316; IPI with Setd5 PMID:27864380
- Lep (leptin): enables, IPI with Lepr PMID:24882746
- Lepr: enables, IPI with Plcg1 PMID:16698021; IPI with Bbs1 (has input Bbs1) PMID:19150989; IPI with Jak2 PMID:21264353; IPI with Lrp1 PMID:21264353; 3 more
- Leprot: enables, IPI with Lep (has input Lep) PMID:9067408
- Letmd1 (LETM1 domain containing 1): enables, IPI with Smarca4 (occurs in nucleus; occurs in brown adipocyte) PMID:34910916
- Lgals1: enables, IPI with Ssc5d (has input Ssc5d) PMID:21217009
- Lgals3: enables, IPI with PR:Q9QXA1 (has input PR:Q9QXA1) PMID:10745073; IPI with Cubn (has input Cubn) PMID:11856751; IPI with Sufu (occurs in nucleus) PMID:14611647; IPI with Il13ra2 PMID:29427412; 1 more
- Lgals3bp: enables, IPI with Il31 (has input Il31) PMID:21182835; IPI with Ppic (has input Ppic) PMID:8341703
- Lgals4: enables, IPI with Uaca (has input Uaca) PMID:14961764
- Lgals9: enables, IPI with Cd44 (occurs in plasma membrane) PMID:25065622; IPI with Havcr2 PMID:16286920
- Lgi1 (leucine-rich repeat LGI family, member 1): enables, IPI with Adam22 PMID:18974846; IPI with Cntnap2 PMID:25707359
- Lgi2: enables, IPI with Cntnap2 PMID:25707359
- Lgi3: enables, IPI with Stx1a PMID:18760330; IPI with Cntnap2 PMID:25707359
- Lgi4: enables, IPI with Adam22 (has input Adam22) PMID:20220021; IPI with Adam11 (has input Adam11) PMID:21068328; IPI with Adam22 (has input Adam22) PMID:21068328; IPI with Adam23 (has input Adam23) PMID:21068328; 1 more
- Lgr4: enables, IPI with Rspo1 PMID:21693646
- Lgsn: enables, IPI with Vim (has input Vim) PMID:18178558; IPI with Bfsp2 (has input Bfsp2) PMID:18178558
- Lhfpl3: enables, IPI with Tmie PMID:36917610
- Lhfpl4: enables, IPI with UniProtKB:P18507 PMID:28978485; IPI with Gabra2 PMID:28978485; IPI with Gabrb3 PMID:28978485; IPI with Gabrg2 PMID:29742426; 2 more
- Lhfpl5: enables, IPI with Pcdh15 (has input Pcdh15) PMID:23217710; IPI with Tomt PMID:28504928; IPI with Tmie PMID:36917610; IPI with Tmc1 PMID:36917610
- Lhx1 (LIM homeobox protein 1): enables, IPI with Ldb1 PMID:9468533
- Lhx2: enables, IPI with Rlim (has input Rlim) PMID:10431247; IPI with Cited2 PMID:10593900; IPI with UniProtKB:Q15327 PMID:20599664; IPI with Pou4f2 PMID:24643061; 2 more
- Lhx3: enables, IPI with Rlim (has input Rlim) PMID:10431247; IPI with Rlim PMID:11882901; IPI with Isl1 PMID:18583962; IPI with Ldb1 PMID:18583962
- Lhx6: enables, IPI with Ldb1 PMID:10393337
- Lhx9: enables, IPI with Ssbp2 (has input Ssbp2) PMID:11591653; IPI with Ssbp2 PMID:11591653; IPI with Ssbp2 PMID:20211142
- Liat1 (ligand of ATE1): enables, IPI with Mrps14 PMID:25369936; IPI with Jmjd6 PMID:25369936; IPI with Ate1 PMID:25369936
- Lifr (LIF receptor alpha): enables, IPI with Ctf2 (has input Ctf2) PMID:15051883; IPI with Il6st (occurs in uterus; has input Il6st) PMID:16452727
- Lig3 (ligase III, DNA, ATP-dependent): enables, IPI with UniProtKB:P18887 PMID:9001252
- Lig4: enables, IPI with UniProtKB:Q53H47 PMID:20620605
- Lima1: enables, IPI with Dnm1 (occurs in retina; has input Dnm1) PMID:23746204; IPI with UniProtKB:P21271 PMID:29880681; IPI with UniProtKB:Q6T3U4 PMID:29880681; IPI with UniProtKB:P35221 PMID:18093941; 3 more
- Limd1: enables, IPI with Traf6 PMID:17092936; IPI with UniProtKB:P19382 PMID:18331720; IPI with Snai2 PMID:18331720; IPI with Snai1 PMID:18331720; 1 more
- Lime1: enables, IPI with Grb2 (has input Grb2) PMID:16249387; IPI with Plcg2 (has input Plcg2) PMID:16249387
- Limk1: enables, IPI with Rlim (has input Rlim) PMID:10431247; IPI with UniProtKB:O88294 PMID:15023529; IPI with Rnf6 (has input Rnf6) PMID:16204183; IPI with Rlim PMID:16204183; 3 more
- Limk2 (LIM domain kinase 2): enables, IPI with Limk1 (has input Limk1) PMID:16399995
- Lims1: enables, IPI with Ilk (has input Ilk) PMID:12432066; IPI with Parva (has input Parva) PMID:12432066; IPI with Tmsb4x (has input Tmsb4x) PMID:15565145
- Lin28a: enables, IPI with Dis3l2 PMID:23594738; IPI with Tut4 PMID:28671666
- Lin7a: enables, IPI with Cask (has input Cask) PMID:18054859; IPI with Amotl2 (has input Amotl2) PMID:18824598; IPI with Amot (has input Amot) PMID:18824598; IPI with Amotl1 (has input Amotl1) PMID:18824598; 1 more
- Lin7b: enables, IPI with Shisa9 (has input Shisa9) PMID:24498314
- Lin7c: enables, IPI with Kcnma1 (occurs in cytoskeleton; occurs in membrane) PMID:19423573
- Lingo1: enables, IPI with Egfr (has input Egfr) PMID:15695332; IPI with Egfr (has input Egfr) PMID:15728722; IPI with Egfr (has input Egfr) PMID:17726113; IPI with App PMID:17934213
- Lipe: enables, IPI with Plin5 PMID:19717842; IPI with Plin1 (occurs in lipid droplet) PMID:38167864
- Lipt2: enables, IPI with Bmyc (has input Bmyc) PMID:11591653
- Litaf: enables, IPI with Nedd4 (has input Nedd4) PMID:11042109; IPI with Nedd4 PMID:11042109
- Llph: enables, IPI with Ctcf PMID:26961175; IPI with Myo1c PMID:26961175
- Lmbr1l: enables, IPI with Lrp6 PMID:31073040; IPI with Vcp PMID:31073040; IPI with Ctnnb1 PMID:31073040; IPI with Faf2 PMID:31073040; 7 more
- Lmbrd1: enables, IPI with Insr PMID:24078630
- Lmcd1: enables, IPI with Gata6 (has input Gata6) PMID:16199866; IPI with Gata6 PMID:16199866
- Lmna: enables, IPI with Eftud2 (has input Eftud2) PMID:11739632; IPI with Srsf2 (has input Srsf2) PMID:11739632; IPI with Sun2 (has input Sun2) PMID:16380439; IPI with Sun1 (has input Sun1) PMID:16380439; 2 more
- Lmnb1: enables, IPI with Sun5 PMID:38870534; IPI with Fam170a PMID:39868537
- Lmo1: enables, IPI with Tal1 (has input Tal1) PMID:19323994
- Lmo2: enables, IPI with Rlim (has input Rlim) PMID:10431247; IPI with Tal1 PMID:16407974; IPI with Tal1 (has input Tal1) PMID:19323994; IPI with Tal1 PMID:19799863; 7 more
- Lmo4: enables, IPI with UniProtKB:P38398 PMID:11751867; IPI with UniProtKB:Q99708 PMID:11751867; IPI with Grhl3 (has input Grhl3) PMID:12666198; IPI with Lmo4 (occurs in skin; has input Lmo4) PMID:17991461; 9 more
- Lmod2: enables, IPI with Flii PMID:37126682
- Lmod3: enables, IPI with Klhl40 (has input Klhl40) PMID:24960163
- Lmx1b: enables, IPI with Pspc1 PMID:23308148; IPI with Sfpq PMID:23308148
- Lncbate1: enables, IPI with Hnrnpu (has input Hnrnpu) PMID:25921091; IPI with Hnrnpu PMID:25921091
- Lncbate10: enables, IPI with Elavl1, Celf2, Celf1 (has input Elavl1; has input Celf2; has input Celf1) PMID:28763438
- Lncpnky: enables, IPI with Ptbp1 (occurs in nucleus; has input Ptbp1) PMID:25800779
- Lnpep: enables, IPI with Uso1 (has input Uso1) PMID:15800058
- Lnx1: enables, IPI with Numb (has input Numb) PMID:10551880; IPI with Lnx1 (has input Lnx1) PMID:11922143; IPI with Lnx2 (has input Lnx2) PMID:11922143; IPI with Cxadr (has input Cxadr) PMID:16410001; 1 more
- Lnx2: enables, IPI with Lnx1 (has input Lnx1) PMID:11922143; IPI with Lnx2 (has input Lnx2) PMID:11922143; IPI with Numb (has input Numb) PMID:11922143; IPI with Cxadr (has input Cxadr) PMID:15979067; 2 more
- Lonp2: enables, IPI with Hesx1 (has input Hesx1) PMID:17931718
- Lonrf2 (LON peptidase N-terminal domain and ring finger 2): enables, IPI with Tardbp PMID:37474791
- Lox: enables, IPI with Eln (has input Eln) PMID:16251195; IPI with Lox (has input Lox) PMID:18835815; IPI with Efemp2 (has input Efemp2) PMID:19855011; IPI with UniProtKB:P04049 PMID:21536655; 4 more
- Loxl1: enables, IPI with Fbln5 PMID:14745449; IPI with Eln (has input Eln) PMID:16251195
- Lpar1: enables, IPI with UniProtKB:Q9NZN5 PMID:15755723
- Lpin1 (lipin 1): enables, IPI with Ppara (has input Ppara) PMID:20385772; IPI with Nfatc4 (has input Nfatc4) PMID:20385772; IPI with Ppargc1a PMID:16950137; IPI with Mef2c PMID:19753306
- Lpp: enables, IPI with Lasp1 (has input Lasp1) PMID:15465019
- Lpxn: enables, IPI with Ptpn22 PMID:12674328; IPI with Ptk2 PMID:12674328; IPI with Ptpn12 PMID:12674328; IPI with Ptpn12 PMID:15786712; 3 more
- Lrch1: enables, IPI with Dock8 PMID:28028151
- Lrfn1: enables, IPI with Dlg4 (has input Dlg4) PMID:16828986
- Lrfn2: enables, IPI with UniProtKB:P35439 PMID:16495444; IPI with UniProtKB:P35439-1 PMID:16495444; IPI with UniProtKB:P35439-4 PMID:16495444; IPI with Dlg4 PMID:16495444; 3 more
- Lrfn4: enables, IPI with Dlg4 (has input Dlg4) PMID:16828986
- Lrfn5: enables, IPI with UniProtKB:Q71F55 PMID:27152329
- Lrguk: enables, IPI with Hook2 PMID:25781171
- Lrif1: enables, IPI with Smchd1 PMID:26391951
- Lrig2: enables, IPI with Sema4d (has input Sema4d) PMID:26651291; IPI with Ncam1 (has input Ncam1) PMID:26651291
- Lrit1: enables, IPI with UniProtKB:A0A140LI67, Grm6 PMID:29590622; IPI with Lrit2 PMID:29590622; IPI with Grm6 PMID:29590623
- Lrit2: enables, IPI with Lrit1 PMID:29590622
- Lrit3: enables, IPI with Nyx PMID:31959619
- Lrp1 (low density lipoprotein receptor-related protein 1): enables, IPI with UniProtKB:P21741 PMID:10772929; IPI with Dab1 PMID:10827173; IPI with Dlg4 (occurs in postsynaptic density) PMID:10827173; IPI with Mapk8ip2 PMID:10827173; 8 more
- Lrp1b (low density lipoprotein-related protein 1B): enables, IPI with Aip (has input Aip) PMID:15082773; IPI with Lrpap1 (has input Lrpap1) PMID:15082773; IPI with Dlg4 (has input Dlg4) PMID:15082773; IPI with Ranbp9 PMID:19071120; 2 more
- Lrp2: enables, IPI with UniProtKB:P21741 PMID:10772929; IPI with Dab1 PMID:10827173; IPI with Dlg4 PMID:10827173; IPI with UniProtKB:Q9D6K5 PMID:10827173; 12 more
- Lrp2bp: enables, IPI with Lrp2 PMID:12508107
- Lrp3: enables, IPI with Sorl1 (has input Sorl1) PMID:19047013
- Lrp4: enables, IPI with UniProtKB:P25304 PMID:18848351; IPI with Sorl1 (has input Sorl1) PMID:19047013; IPI with Agrn PMID:21969364; IPI with Mesd PMID:24140340
- Lrp5: enables, IPI with Axin1 (has input Axin1) PMID:18632848; IPI with Axin1 (has input Axin1) PMID:19075000; IPI with Cdh2 (has input Cdh2) PMID:19075000
- Lrp6: enables, IPI with UniProtKB:P21741 PMID:12573468; IPI with UniProtKB:P05556 PMID:15466886; IPI with UniProtKB:P23229 PMID:15466886; IPI with UniProtKB:P23229, UniProtKB:Q62656 PMID:15466886; 11 more
- Lrp8: enables, IPI with Reln PMID:10571240; IPI with Reln PMID:10571241; IPI with UniProtKB:Q99068 PMID:10571241; IPI with UniProtKB:P21741 PMID:12573468; 5 more
- Lrpprc: enables, IPI with Ppargc1a PMID:17050673; IPI with Foxo1 (occurs in nucleus) PMID:17050673
- Lrrc23: enables, IPI with Rsph3a PMID:34585727; IPI with Rsph3b PMID:34585727
- Lrrc4: enables, IPI with Dlg3 (has input Dlg3) PMID:16980967; IPI with Dlg4 (has input Dlg4) PMID:16980967; IPI with Dlg1 (has input Dlg1) PMID:16980967; IPI with Ntng2 (has input Ntng2) PMID:16980967; 1 more
- Lrrc41 (leucine rich repeat containing 41): enables, IPI with Rhobtb2 (has input Rhobtb2) PMID:22709582; IPI with Rhobtb3 (has input Rhobtb3) PMID:22709582; IPI with Rhobtb1 (has input Rhobtb1) PMID:22709582
- Lrrc46: enables, IPI with Ccdc181 PMID:39245650
- Lrrc4b: enables, IPI with Dlg3 (has input Dlg3) PMID:16980967; IPI with Dlg4 (has input Dlg4) PMID:16980967; IPI with Dlg1 (has input Dlg1) PMID:16980967; IPI with Dlg2 (has input Dlg2) PMID:16980967
- Lrrc4c: enables, IPI with Whrn PMID:15590698; IPI with Dlg3 (has input Dlg3) PMID:16980967; IPI with Dlg4 (has input Dlg4) PMID:16980967; IPI with Dlg1 (has input Dlg1) PMID:16980967; 2 more
- Lrrc7: enables, IPI with Cacna1c PMID:28363979
- Lrrfip1: enables, IPI with UniProtKB:O42486 PMID:16990252; IPI with Grip1 PMID:16990252; IPI with Myd88 (has input Myd88) PMID:19265123; IPI with Flii (has input Flii) PMID:19265123
- Lrrfip2: enables, IPI with Myd88 (has input Myd88) PMID:19265123; IPI with Flii (has input Flii) PMID:19265123
- Lrrk1: enables, IPI with Csk (has input Csk) PMID:23526378
- Lrrk2: enables, IPI with Arhgef7 PMID:21048939; IPI with Nsf PMID:21307259; IPI with Ywhag PMID:21390248; IPI with Ywhae PMID:21390248; 29 more
- Lsm1 (LSM1 homolog, mRNA degradation associated): enables, IPI with Eri1 PMID:23202588
- Lsm11: enables, IPI with UniProtKB:O14744 PMID:16087681; IPI with UniProtKB:P54105 PMID:16087681; IPI with UniProtKB:Q16637 PMID:16087681; IPI with UniProtKB:Q9BQA1 PMID:16087681
- Lsm2: enables, IPI with Dmpk (has input Dmpk) PMID:8851885
- Lsm5: enables, IPI with Lsm7 (has input Lsm7) PMID:11591653
- Lsm7: enables, IPI with Lsm5 (has input Lsm5) PMID:11591653
- Lsr (lipolysis stimulated lipoprotein receptor): enables, IPI with Marveld2, Ocln (causally upstream of protein localization to tricellular tight junction; occurs in epithelial cell) PMID:23239027; IPI with Mapk8 (has input Mapk8) PMID:24889144
- Lta (lymphotoxin A): enables, IPI with Spon2 (has input Spon2) PMID:14691481
- Lta4h: enables, IPI with Rabl2 (occurs in testis; has input Rabl2) PMID:23055941
- Ltbp4: enables, IPI with Fbln5, Efemp2 PMID:25713297
- Ltbr: enables, IPI with Krt18 (has input Krt18) PMID:10747083; IPI with Krt8 (has input Krt8) PMID:10747083; IPI with Traf2 PMID:15102471; IPI with Traf2 PMID:23334419; 1 more
- Luc7l: enables, IPI with Rsrc1 (has input Rsrc1) PMID:15798186
- Luzp1: enables, IPI with Cecr2 PMID:34197713; IPI with Smarca5 PMID:34197713
- Ly6a: enables, IPI with Tgfbr1 PMID:21518866
- Ly6k: enables, IPI with Tex101 PMID:18503752; IPI with Adam3 (has input Adam3) PMID:24501175; IPI with Tex101 (has input Tex101) PMID:24501175
- Ly86: enables, IPI with Cd180 PMID:21857663; IPI with Cd180 PMID:9686597
- Ly96: enables, IPI with Tlr4 PMID:17803912; IPI with Tlr4 PMID:21857663; IPI with Tlr4 PMID:22532668
- Lyn: enables, IPI with Hcls1 PMID:10713104; IPI with Gab3 (has input Gab3) PMID:11739737; IPI with Fyb1, UniProtKB:Q4V7G1, Clnk PMID:12681493; IPI with Lime1 (has input Lime1) PMID:16249387; 7 more
- Lynx1: enables, IPI with Chrna4 (has input Chrna4) PMID:11906696; IPI with Chrna7 (has input Chrna7) PMID:11906696
- Lypd1: enables, IPI with Chrna4 PMID:19246390; IPI with Chrna4 PMID:26276394
- Lyset: enables, IPI with Dpagt1 (occurs in Golgi apparatus) PMID:36074821
- Lztfl1: enables, IPI with Bbs9 (has input Bbs9) PMID:22072986; IPI with Ift27 (occurs in cytoplasm; has input Ift27) PMID:34023333
- M6pr: enables, IPI with UniProtKB:P07602 PMID:26370502
- Macf1: enables, IPI with Axin1 (has input Axin1) PMID:16815997; IPI with Lrp6 (has input Lrp6) PMID:16815997; IPI with UniProtKB:P12003 PMID:18854161; IPI with Mapre1 PMID:18854161; 3 more
- Mad1l1: enables, IPI with Kifc3 (occurs in Golgi apparatus) PMID:36357673
- Mad2l1: enables, IPI with Sgo2a PMID:21666598; IPI with UniProtKB:Q9NRI5 PMID:29961565
- Mad2l1bp: enables, IPI with UniProtKB:Q15013 PMID:11591653
- Mael: enables, IPI with Ranbp9 (occurs in testis; has input Ranbp9) PMID:16787967; IPI with Ddx4 (occurs in testis; has input Ddx4) PMID:16787967; IPI with Sin3b (occurs in testis; has input Sin3b) PMID:16787967; IPI with Piwil2 (occurs in testis; has input Piwil2) PMID:16787967; 12 more
- Maf: enables, IPI with Sox9 (has input Sox9) PMID:12381733; IPI with Smarca5 PMID:16675956
- Mafb: enables, IPI with Jun (has input Jun) PMID:12798298; IPI with Fos PMID:24530283
- Mafg: enables, IPI with Nfe2l1 PMID:11342101
- Mafk: enables, IPI with Bach1 PMID:19011633; IPI with UniProtKB:Q15327 PMID:20599664; IPI with Bach1 (has input Bach1) PMID:8887638; IPI with Bach2 (has input Bach2) PMID:8887638; 1 more
- Mag: enables, IPI with Rtn4r (has input Rtn4r) PMID:12839991; IPI with Mag PMID:27922006; IPI with Cadm4 PMID:39327467
- Mageb4: enables, IPI with Pramel13 PMID:37451217
- Maged1: enables, IPI with Dlx5 (has input Dlx5) PMID:11084035; IPI with Dlx5 PMID:11084035; IPI with Msx2 PMID:11084035; IPI with Pja1 (has input Pja1) PMID:11959851; 10 more
- Magee1: enables, IPI with Dtna PMID:14623885
- Magel2: enables, IPI with E2f1 (has input E2f1) PMID:14593116; IPI with Ngfr (has input Ngfr) PMID:14593116; IPI with Fez2 (has input Fez2) PMID:15649943; IPI with Fez1 (has input Fez1) PMID:15649943; 2 more
- Magi1: enables, IPI with Net1 PMID:11350080; IPI with UniProtKB:O00548 PMID:15509766; IPI with Ctnnb1 PMID:15908431; IPI with Dll1 PMID:15908431; 5 more
- Magi2: enables, IPI with Dll1 PMID:14529612; IPI with UniProtKB:O00548 PMID:15509766; IPI with Iqsec3 PMID:21198641; IPI with Dll1 PMID:24025447; 1 more
- Magi3: enables, IPI with Vangl2 (has input Vangl2) PMID:15195140; IPI with UniProtKB:O00548 PMID:15509766; IPI with UniProtKB:P01135 PMID:15652357
- Majin: enables, IPI with Terb2 (has input Terb2) PMID:30718482
- Mak: enables, IPI with UniProtKB:P56715 PMID:21148103
- Malrd1: enables, IPI with Fgf15 (has input Fgf15) PMID:23747249
- Malt1: enables, IPI with Bcl10 (has input Bcl10) PMID:16495340
- Mamstr: enables, IPI with Mef2c PMID:16818234
- Maoa: enables, IPI with Rnf180 (has input Rnf180) PMID:23926250
- Map1a: enables, IPI with Dlg4 (has input Dlg4) PMID:11925566; IPI with Ngb (has input Ngb) PMID:22079573; IPI with Dlg4 (occurs in forebrain) PMID:26609151; IPI with Dlg2 (occurs in forebrain) PMID:26609151
- Map1b: enables, IPI with Pes1 (has input Pes1) PMID:17308336; IPI with Scn8a PMID:22474336; IPI with Mapre1 (occurs in growth cone; occurs in axonal growth cone; occurs in microtubule plus-end; occurs in neuron projection; occurs in axon) PMID:23572079; IPI with UniProtKB:Q9UPY8 (occurs in neuron projection) PMID:23572079; 1 more
- Map1lc3a: enables, IPI with Atg4b PMID:14530254; IPI with Disc1 PMID:30488644
- Map1lc3b: enables, IPI with Atg7 (has input Atg7) PMID:11890701; IPI with UniProtKB:Q3MII6 PMID:21383079; IPI with Per2 PMID:29937374; IPI with Cry1 PMID:29937374
- Map2: enables, IPI with Tpgs1 (has input Tpgs1) PMID:17360631; IPI with Kndc1 PMID:17984326; IPI with Kndc1 PMID:21385318
- Map2k1: enables, IPI with Mapk8ip3 PMID:10523642; IPI with UniProtKB:Q13526 PMID:20179103; IPI with Dnajc27 PMID:24746703
- Map2k2: enables, IPI with Rgs12 PMID:17380122; IPI with UniProtKB:P85298-4 (occurs in cytosol) PMID:20179103; IPI with UniProtKB:Q13526 PMID:20179103; IPI with UniProtKB:Q13526 (occurs in cytosol) PMID:20179103
- Map2k3 (mitogen-activated protein kinase kinase 3): enables, IPI with Igbp1 PMID:17438131
- Map2k4: enables, IPI with UniProtKB:P53349 PMID:10523642; IPI with Mapk8ip3 PMID:10523642; IPI with UniProtKB:P53349 PMID:14500727
- Map2k5: enables, IPI with UniProtKB:Q61083 PMID:12912994; IPI with Map3k3 PMID:12912994; IPI with Nap1l1 PMID:15102471; IPI with Map3k3 PMID:15102471; 1 more
- Map2k6: enables, IPI with Map3k7 (has input Map3k7) PMID:12556533
- Map2k7: enables, IPI with PR:Q8K4T5 (has input PR:Q8K4T5) PMID:11959861; IPI with Map3k5 (has input Map3k5) PMID:11959862; IPI with Mapk8ip3 (has input Mapk8ip3) PMID:15767678
- Map3k1: enables, IPI with Map2k4 PMID:10523642; IPI with Mapk8ip3 PMID:10523642; IPI with Axin1 (has input Axin1) PMID:12826667; IPI with Map2k4 PMID:14500727; 2 more
- Map3k10: enables, IPI with UniProtKB:P61201 PMID:15062575
- Map3k11: enables, IPI with Mapk8ip3 (has input Mapk8ip3) PMID:15767678
- Map3k14: enables, IPI with UniProtKB:Q00653 PMID:11239468; IPI with Ppp3cb PMID:26029823; IPI with Ppp3ca PMID:26029823
- Map3k2: enables, IPI with Map2k5 PMID:12912994
- Map3k3: enables, IPI with Map2k5 PMID:12912994; IPI with Traf6 PMID:14661019; IPI with Map2k5 PMID:15102471; IPI with Traf6 PMID:16362041
- Map3k4: enables, IPI with Axin1 (has input Axin1) PMID:12878610; IPI with Traf4 PMID:16157600; IPI with Axin1 PMID:17681137
- Map3k5: enables, IPI with Map2k7 (has input Map2k7) PMID:11959862; IPI with Vps28 PMID:14557248; IPI with Spag9 (has input Spag9) PMID:15767678; IPI with Mapk8ip3 (has input Mapk8ip3) PMID:15767678; 3 more
- Map3k6: enables, IPI with UniProtKB:Q99683 PMID:17210579
- Map3k7: enables, IPI with Map2k6 (has input Map2k6) PMID:12556533; IPI with Ppm1l (has input Ppm1l) PMID:12556533; IPI with UniProtKB:Q8N5C8 PMID:17158449; IPI with Tab2 PMID:17158449; 14 more
- Map4: enables, IPI with Ift54 PMID:26487268
- Map4k1: enables, IPI with Grap2 (has input Grap2) PMID:15100220; IPI with UniProtKB:Q9BXL7 PMID:19706536; IPI with UniProtKB:Q16584 PMID:9003777
- Map4k2: enables, IPI with Ehbp1l1 PMID:26833786
- Map4k3: enables, IPI with Prkcq PMID:21983831; IPI with UniProtKB:Q13094 PMID:21983831
- Map4k4: enables, IPI with UniProtKB:P26038 PMID:16938849; IPI with Mapre2 (occurs in keratinocyte; occurs in focal adhesion) PMID:25490267; IPI with Iqsec1 (occurs in keratinocyte) PMID:25490267
- Map7: enables, IPI with Trpv4 (has input Trpv4) PMID:14517216
- Mapk1: enables, IPI with Ptprr PMID:10419510; IPI with UniProtKB:Q03172 PMID:15102471; IPI with Mknk2 PMID:15102471; IPI with Nup58 PMID:15102471; 18 more
- Mapk10 (mitogen-activated protein kinase 10): enables, IPI with Mapkbp1 (has input Mapkbp1) PMID:10471813; IPI with Mapk8ip3 PMID:10523642; IPI with Spag9 (has input Spag9) PMID:15767678; IPI with Mapk8ip3 (has input Mapk8ip3) PMID:15767678; 2 more
- Mapk11: enables, IPI with Mapk14 PMID:15102471
- Mapk14: enables, IPI with UniProtKB:P35236 PMID:10415025; IPI with UniProtKB:Q99956 PMID:11988087; IPI with UniProtKB:P35236 PMID:12583813; IPI with Slc12a2 PMID:14563843; 8 more
- Mapk15 (mitogen-activated protein kinase 15): enables, IPI with Dvl2 PMID:25823377
- Mapk3 (mitogen-activated protein kinase 3): enables, IPI with Pxn (has input Pxn) PMID:14636584; IPI with Pea15b-ps (has input Pea15b-ps) PMID:15537391; IPI with Metap2 (has input Metap2) PMID:15544353; IPI with Klf4 PMID:22307056
- Mapk6: enables, IPI with Mapkapk5 (has input Mapkapk5) PMID:15538386; IPI with Mapkapk5 (has input Mapkapk5) PMID:22508986; IPI with Septin7 (has input Septin7) PMID:22508986
- Mapk7: enables, IPI with Mef2c PMID:14515274; IPI with UniProtKB:Q9UNE7 PMID:20724525; IPI with Hsp90ab1, Cdc37 PMID:23428871
- Mapk8: enables, IPI with Mapkbp1 (has input Mapkbp1) PMID:10471813; IPI with Mapk8ip3 PMID:10523642; IPI with Jun PMID:10581243; IPI with Gstp1 PMID:11279197; 5 more
- Mapk8ip1: enables, IPI with Lrp2 PMID:10827173; IPI with Lrp1 PMID:10827173; IPI with UniProtKB:Q5S007 PMID:20173330; IPI with Sh3rf1 PMID:23963642; 6 more
- Mapk8ip2: enables, IPI with Lrp2 PMID:10827173; IPI with Lrp1 PMID:10827173; IPI with UniProtKB:P14599 PMID:11912189
- Mapk8ip3: enables, IPI with UniProtKB:O88447 PMID:11106729; IPI with UniProtKB:O88448 PMID:11106729; IPI with Map3k5 (has input Map3k5) PMID:15767678; IPI with Mapk10 (has input Mapk10) PMID:15767678; 13 more
- Mapk9: enables, IPI with Mapkbp1 (has input Mapkbp1) PMID:10471813; IPI with Mapk8ip3 PMID:10523642
- Mapkap1: enables, IPI with Rpl26 PMID:21045808; IPI with Rpl23a PMID:21045808; IPI with Rps6 PMID:21045808; IPI with Mtor (occurs in metanephros; has input Mtor) PMID:21413931; 1 more
- Mapkapk2: enables, IPI with Rps6ka3 PMID:17906627; IPI with Mapk14 PMID:19369945; IPI with Phc1 PMID:19369945; IPI with Phc2 PMID:19369945
- Mapkapk5: enables, IPI with Mapk6 (has input Mapk6) PMID:15538386; IPI with Rheb PMID:21336308; IPI with Kalrn (has input Kalrn) PMID:22508986; IPI with Mapk6 (has input Mapk6) PMID:22508986
- Mapkbp1: enables, IPI with Mapk10 (has input Mapk10) PMID:10471813; IPI with Mapk8 (has input Mapk8) PMID:10471813; IPI with Mapk9 (has input Mapk9) PMID:10471813
- Mapre1: enables, IPI with Clip1 (has input Clip1) PMID:16148041; IPI with Clip2 (has input Clip2) PMID:16148041; IPI with Mlph (has input Mlph) PMID:16247022; IPI with Diaph3 PMID:18458159; 9 more
- Mapre2: enables, IPI with Clip1 (has input Clip1) PMID:16148041; IPI with Clip2 (has input Clip2) PMID:16148041
- Mapre3: enables, IPI with Clip1 (has input Clip1) PMID:16148041; IPI with Clip2 (has input Clip2) PMID:16148041; IPI with Psrc1 PMID:17310996
- Mapt: enables, IPI with Efhd2 PMID:18346207; IPI with Ppp3ca (has input Ppp3ca) PMID:18639592; IPI with Ywhaz (has input Ywhaz) PMID:19014373; IPI with Pacsin1 (occurs in cytoskeleton; occurs in axonal growth cone; occurs in hippocampal mossy fiber; occurs in cytosol; occurs in neuron projection) PMID:23035120; 3 more
- Marchf2: enables, IPI with Ikbkg PMID:32935379
- Mark3: enables, IPI with Dlg5 PMID:28087714
- Marveld2: enables, IPI with Ildr2 PMID:23239027; IPI with Ildr1 PMID:23239027; IPI with Lsr PMID:23239027
- Masp2: enables, IPI with Fcna (has input Fcna) PMID:16328467
- Mast1: enables, IPI with Sntb2 PMID:10404183; IPI with UniProtKB:P60484 PMID:15951562
- Mast2: enables, IPI with UniProtKB:P0CG47 PMID:14764729; IPI with UniProtKB:P0CG47 PMID:15308666; IPI with UniProtKB:P60484 PMID:15951562
- Matn1: enables, IPI with Fam241b (has input Fam241b) PMID:11591653
- Mavs: enables, IPI with Traf3 PMID:16858409; IPI with Trafd1 PMID:18849341; IPI with Dhx33 PMID:24037184
- Max: enables, IPI with Myc (occurs in nucleus) PMID:20211142; IPI with Myc (occurs in nucleus) PMID:20434984; IPI with Cdk9 PMID:20434984; IPI with Ccnt1 PMID:20434984; 3 more
- Maz (MYC-associated zinc finger protein (purine-binding transcription factor)): enables, IPI with Dcc (has input Dcc) PMID:11527412; IPI with Dcc (occurs in dendrite cytoplasm) PMID:11527412; IPI with UniProtKB:P01100 PMID:19028685; IPI with UniProtKB:P05412 PMID:19028685
- Mbd1 (methyl-CpG binding domain protein 1): enables, IPI with UniProtKB:Q9W6V6 PMID:15777793
- Mbd2: enables, IPI with UniProtKB:Q00566 (occurs in nuclear lamina) PMID:23335972; IPI with Ptk2b (has input Ptk2b) PMID:24841674
- Mbd3: enables, IPI with Hdac1 (has input Hdac1) PMID:16462733; IPI with Mta1 (has input Mta1) PMID:16462733; IPI with Mta2 (has input Mta2) PMID:16462733; IPI with Mecom (occurs in nuclear speck) PMID:18500823; 2 more
- Mbip: enables, IPI with Wdr5 (has input Wdr5) PMID:19103755; IPI with Kat2a (has input Kat2a) PMID:19103755
- Mc1r: enables, IPI with a (has input a) PMID:9454589
- Mc3r: enables, IPI with a (has input a) PMID:9454589
- Mc4r: enables, IPI with Atrnl1 (has input Atrnl1) PMID:14531729; IPI with a (has input a) PMID:9454589
- Mcf2: enables, IPI with Ccpg1 (has input Ccpg1) PMID:17000758; IPI with Rhog (has input Rhog) PMID:8464478; IPI with Rhoc (has input Rhoc) PMID:8464478
- Mcf2l: enables, IPI with UniProtKB:P60953-2 PMID:11889037; IPI with Ccpg1 (has input Ccpg1) PMID:17000758; IPI with UniProtKB:P60953-2 PMID:17704816
- Mchr1: enables, IPI with Mrap2 PMID:35311242
- Mcl1: enables, IPI with UniProtKB:O43521 PMID:15694340; IPI with Bcl2l11 PMID:15694340; IPI with UniProtKB:Q9BXH1 PMID:15694340; IPI with Pmaip1 PMID:15694340; 17 more
- Mcm2: enables, IPI with Ager PMID:36807739
- Mcm3 (minichromosome maintenance complex component 3): enables, IPI with Donson PMID:37590370
- Mcm4: enables, IPI with Mcm6 (has input Mcm6) PMID:15917436; IPI with Mcm7 (has input Mcm7) PMID:15917436
- Mcm6: enables, IPI with Cdt1 (occurs in nuclear pre-replicative complex) PMID:12192004; IPI with Cdt1 PMID:15811859; IPI with Mcm4 (has input Mcm4) PMID:15917436; IPI with Mcm7 (has input Mcm7) PMID:15917436
- Mcm7: enables, IPI with Mcm4 (has input Mcm4) PMID:15917436; IPI with Mcm6 (has input Mcm6) PMID:15917436; IPI with Cdkn1b PMID:16289477
- Mcm9 (minichromosome maintenance 9 homologous recombination repair factor): enables, IPI with Eef1a1 (has input Eef1a1) PMID:21689717
- Mcoln1: enables, IPI with Tmem163 PMID:25130899
- Mcrip2: enables, IPI with PR:Q9D828 (has input PR:Q9D828) PMID:11591653
- Mcu: enables, IPI with Mcub PMID:23900286
- Mcub: enables, IPI with Mcu PMID:23900286
- Mdfi: enables, IPI with UniProtKB:Q9UJU2 PMID:12192039; IPI with PR:Q62520 (has input PR:Q62520) PMID:15465018; IPI with UniProtKB:O15169 PMID:12192039
- Mdfic: enables, IPI with Zic1 PMID:15207726; IPI with UniProtKB:Q62520 PMID:15207726; IPI with Zic3 PMID:15207726; IPI with UniProtKB:Q62520 PMID:15465018; 1 more
- Mdga1: enables, IPI with Nlgn2 PMID:23358245
- Mdga2: enables, IPI with Nlgn2 PMID:23358245; IPI with Ntrk2 PMID:40168357
- Mdk: enables, IPI with UniProtKB:Q9ERQ6 PMID:16901907; IPI with UniProtKB:P26260 PMID:9089390; IPI with UniProtKB:P33671 PMID:9089390
- Mdm2: enables, IPI with Mtbp (has input Mtbp) PMID:10906133; IPI with Ar (has input Ar) PMID:12145204; IPI with Arrb1 PMID:15102471; IPI with Cdkn2a (has input Cdkn2a) PMID:15485902; 32 more
- Mdm4: enables, IPI with UniProtKB:Q93009 PMID:15916963; IPI with Mdm2 PMID:20697359; IPI with UniProtKB:Q93009 PMID:20697359
- Me1: enables, IPI with Rabl2 (occurs in testis; has input Rabl2) PMID:23055941
- Meak7: enables, IPI with Atp6v1b2 PMID:34811399; IPI with Atp6v1b1 PMID:34811399
